immunoglobulin production
Homo sapiens, Harmonizome dataset GO Biological Process Annotations 2015

The appearance of immunoglobulin due to biosynthesis or secretion following a cellular stimulus, resulting in an increase in its intracellular or extracellular levels. (Gene Ontology, GO_0002377)

Link: http://amigo.geneontology.org/amigo/term/GO:0002377
Set type: biological process

Genes (7):
- IL7R (interleukin 7 receptor)
- GCNT3 (glucosaminyl (N-acetyl) transferase 3, mucin type)
- HLA-DQB1 (major histocompatibility complex, class II, DQ beta 1)
- TNFSF13 (TNF superfamily member 13)
- NOD2 (nucleotide binding oligomerization domain containing 2)
- FAS (Fas cell surface death receptor)
- GAPT (GRB2 binding adaptor protein, transmembrane)
